# larval olfactory receptor neuron Or83a

Organism: Drosophila melanogaster
Source: Alliance of Genome Resources curated wild-type expression

Larval olfactory receptor neuron (ORN) that expresses Or83a and outputs to larval uniglomerular projection neuron 83a in glomerulus 83a.

Genes expressed here (1):
- Or83a (Odorant receptor 83a): (larval stage, in situ reporter) PMID:19502424

Identifier: FBbt:00100437
Synonyms: larval odorant receptor neuron Or83a; larval olfactory sensory neuron Or83a; larval ORN Or83a; larval OSN Or83a; ORN (Or83a); OSN (Or83a)
Parent terms: is a olfactory receptor neuron of dorsal organ
